Organism: Rattus norvegicus
Source: Gene Ontology annotations
Aspect: biological process
Evidence codes: IBA biological aspect of ancestor; IEA electronic annotation; ISO sequence orthology; ISS sequence or structural similarity

Genes annotated directly (1):
- Zc3h12a (zinc finger CCCH type containing 12A): involved in, ISS; IEA; ISO

Genes annotated directly: involved in, IBA (4):
Cd300ld, Cd300ldl1, Cd300le, Cd300lf

Further genes annotated to more specific terms (291):
Rnf170, Sh2b2, Klrc2, Clec2d2l1, Nod2, Eif2b3, Map3k7, Klrd1, Gata3, Tirap, Mapk1, Tnip2, Tlr1, Tmem126a, Nfkb1, Rnf135, Ifih1, Fcer1g, Rc3h1, Lat, Hras, Prkcb, Ptpn22, Fcho1, Epg5,
Pde4b, Rhot1, Ddx3x, ENSRNOG00000063827, Tlr7, Skint10, Gkn2, Chuk, Myo1g, Nlrp1a, C3ar1, Vav3, Clec2d2l3, Ly96, Lime1, Tnip1, Themis2, Btnl9, Lrrfip2, ENSRNOG00000067562, Naglu, Rgccl1, Mef2c, Nfkbiz, Irak1,
Unc93b1, Bag6, Tlr5, Bax, Irak2, Tril, Skint8, Themis3, Shc1, Cd14, Pde4d, Klri2, Mavs, Slc39a6, Pik3ap1, Nfkbid, Irak4, C3, Oas1a, Blvra, Clec2d2l2, Tlr8, Blnk, Rgcc, Siva1,
Irf1, Khdrbs1, Gpld1, Fpr2, Stk11, Shb, Txk, Alpk1, Btn1a1, Cd28, Dennd1b, Dhx58, Fcnb, Hmgb1, Syk, Tlr3, Traf3ip3, Irgm, Ffar2, Phb1, Hspd1, Lsm14a, Cd19, Rig1, Fpr2l3,
Cmklr1, Nras, Lat2, Cd3d, Clec2g, Plcg2, Kcnj8, Ticam1, Cd3e, Plekha1, Cr2, Clec7a, Nfatc2, S100a14, Rnf31, Reg3g, Mapkapk3, Otulin, Braf, Btk, Lcp2, Cd2ap, Nfkbia, Cd38, Irf2,
Fcer2, RT1-Db1, Tifab, Lrrc19, Akt1, Myd88, Cd247, Bmx, Nfam1, Cd8a, Foxp3, Stoml2, Ap3b1, Btnl12, Clec2h, Tec, Btnl4, Irf5, Skint1, Btnl10, Mapkapk2, C5ar2, Fpr2l1, Fyb1, Klrk1,
Masp1, Tnfrsf21, Cd274, Cd79b, Fyn, Nckap1l, Cacnb3, Mog, Ifng, Tnip3, Ncr3, Rnf34, Themis, Klrc1, Tlr6, Irf3, Becn1, Rbck1, Mnda, Ddx41, Lgals9, Rftn1, Lax1, Cd86, Clec2d2,
Ecsit, Lacc1, Lbp, Lck, Tlr4, Itk, RT1-CE16, Bcar1, Wnk1, Tlr2, Fosl1, C5ar1, Cd4, Clpb, Traf6, Ms4a1, Washc4, Scimp, Lyn, Trim25, Oas3, Arpp21, Mbl2, Mill2, Pycard,
Tlr9, Traf2, Cblb, Icoslg, Plcg1, Klhl6, Armh3, Fpr1, Spn, Tbk1, Blk, Ccdc92, Itgam, Clec4a, Btnl2, Ripk2, Tifa, Ptprc, Crkl, Psen1, Bcl10, Cgas, Cmtm7, Letmd1, Tlr11,
Vtcn1, Ipo5, Cd79a, Ptpn6, Zap70, Ctla4, Eif2b5, Ube2n, Eif2b4, Irf7, Cd8b, Tnf, Psen2, Cd276, Nlrp6, Rc3h2, Cacnb4, Nr4a3, Sos1, Prkd2, Zfp683, Fyb2, Rps6ka3, Klre1, Grb2,
Klri1, Carmil2, Prkce, Tyrobp, Clec4e, Masp2, Nlrp3, Thy1, Traf3, Abl1, C1qtnf4, Skap1, Ywhae, Clec2dl1, Tlr10, Fcna, Nmi, Nod1, Klrh1, Xiap, Rela, Inava, Havcr2, Sppl3, Eif2b2,
Malt1, Cd3g, Nos2, Elp6, Bcl2, Fosl2, RT1-Bb, Cyrib, Rnf144a, Phb2, Eif2b1, Sting1, Ticam2, Clec2d, Nr1h4, Rab11fip2

GO term: immune response-activating signaling pathway
The series of molecular signals generated by a ligand binding to its receptor that lead to the activation or perpetuation of an immune response.
Identifier: GO:0002757
Synonyms: immune response-activating signal transduction
Parent terms: is a activation of immune response; is a immune response-regulating signaling pathway
Child terms with annotated genes: immune response-activating cell surface receptor signaling pathway (217); innate immune response-activating signaling pathway (138)
